Organism: Homo sapiens
Source: ChEA3 tissue library, muscle
Content: genes co-expressed with the factor in samples of this tissue

Co-expressed genes (300):
NXF2B, RGS8, PCDH15, NF1P6, RP11-536C10.26, MAGEA10, ANKRD26P1, AP001425.14, PPEF1, CCNYL2, ZYG11A, CCDC144NL, THRAP3P1, MTND5P30, CT45A1, ONECUT2, TEX15, POTEM, MTBP, BCLAF1P1, TLL2, VAX1, CT45A5, NXPH1, XRCC6P4,
LHFPL3, NF1P8, HORMAD1, RP3-347M6.2, GAGE1, HNRNPA1P54, DSCR4, RNF212, GABRA3, KIF4B, SNTG1, PRAME, CTAG1B, GAGE2A, CXorf49, CXorf49B, XAGE1A, GAGE12J, RP11-124D9.1, AL022344.2, DSCR8, NKX6-3, CTAG1A, XAGE1B, AC103563.3,
RPL13P, RP11-325P15.2, CEACAM21, MAGEA11, NOL8P1, RP11-73B8.2, RP11-156F23.2, CT45A2, NBPF6, BOD1L2, SNX18P14, CTAG2, PTMAP3, HNRNPA1P2, WBP11P1, HNRNPA1P65, MAGEA6, CT45A8, HNRNPA1P30, RBBP4P5, CIMIP2A, NBPF4, XRCC6P3, RAB39A, CT45A6,
RP11-141P6.1, NXF2, RP11-494M8.1, RPL7AP58, RP11-402P6.12, MED15P1, EIF4A2P4, RBBP4P4, RPEL1, HNRNPA1P18, HNRNPA3P14, EEF1A1P33, GRIN3A, HMGB1P13, UBE2MP1, KLRC2, CUBNP3, TLK1P1, POTEI, RP11-386G11.11, RP13-238N7.2, CYP51A1P1, RPS11P7, ACTG1P15, ARIH2P1,
HNRNPA3P4, HNRNPA1P22, PHB1P18, RP11-433A19.2, AC002069.5, NF1P4, POTED, HNRNPA1P9, WDR12, AC074121.4, RP11-956J14.2, CSMD1, RPS3AP9, RPL36A-HNRNPH2, HNRNPA1P39, NPM1P31, MED15P6, CT476828.20, KCNG3, RP11-81H14.3, CTSL3P, CYRIB, RP11-405A12.1, RP11-669B18.1, RPSAP61,
HNRNPA1P38, HNRNPA3P5, PAICSP3, NCAPD2P1, SPATA31E2P, EIF4A1P5, EDN3, TUFMP1, MAP2K1P1, SDAD1P2, SPATA31A1, SPAG17, SETSIP, CTD-2033A16.2, CFL1P2, COPS7B, AC004129.9, HNRNPA1P64, USP17L6P, RP11-537H15.4, ACTBP9, AC010091.1, RP11-566K19.8, SLC22A8, HNRNPA1P51,
RP11-134K13.2, RP11-312J18.5, ELL2P4, HSPA8P11, DNAJA1P2, HNRNPA1P28, AC073610.5, ZNF723, MESTP4, PABPC1P13, TUBA3E, HNRNPKP4, AC073310.4, DUX4L19, ZFRP1, UNC80, ZAN, CTAGE13P, OR8H1, CT45A9, AGGF1P2, MAPK6P2, KMT5AP1, UNC5D, SPATA31D3,
RP11-561N12.2, RPS2P35, PABPC1P10, TCHH, EIF2S2P2, ESCO2, RPS3AP52, YBX1P6, HNRNPA3P3, ASS1P9, CTB-95D12.1, RGS21, SAGE1, ORC6, SH2D4B, HNRNPA3P6, OR6C4, NBEAP1, PBX2P1, U66059.29, DCAF8L2, SLC25A5P3, PPP1R11P1, SLC22A10, CCR6,
AC009299.4, RP11-533F5.2, RP11-159H22.1, AK6P2, ARFGEF3, RP11-107P7.6, DUX4L26, ADAD1, NEUROD4, RP11-760D2.10, RP5-1100H13.3, EXOSC2, RP11-353J17.3, KLHL1, RP11-331G2.6, SPATA31D1, THAP12P1, RP11-193H5.2, CUBNP1, MAGEA2B, ANKRD20A8P, OR8G3, ACTL11P, RP11-941H19.2, UPP2,
RP11-745A24.2, RP11-9L18.2, SSX6P, CCDC150, SLC22A24, RP11-460G11.2, DNAH8, AC073900.4, CH17-13I23.1, GPRC6A, CT476828.21, CT476828.5, OSBPL9P1, LPA, AC109815.2, FKBP4P1, USP17L9P, CKS1BP6, RP11-748H22.2, OR52A1, RPL23AP63, DNAH6, RP11-589F5.4, CNOT7P2, RP11-641A6.5,
RP11-344N17.6, YBX1P2, OPALIN, MIPEPP2, TRPM1, HNF4GP1, CTD-2014B16.1, MSTN, YWHAZP2, NLRP14, GS1-21A4.2, SLC25A5P2, RP3-486D24.1, CTD-2013N17.1, GDI2P1, HSPD1P7, RP11-267D19.2, MROH2B, RP11-497J7.4, GLRXP1, XRCC2, UBE2SP1, VN1R33P, NF1P7, AC073464.11,
RP1-172B20.6, AC005281.1, NLRP13, EIF5AP2, FBXO43, RP11-419M24.5, IL17A, MESTP3, PABPC1P6, TSEN15P1, HNRNPA1P56, RPLP0P2, VN2R3P, AC007325.3, AC023491.1, RP4-595K12.1, H2AC1, AC009091.1, MAGEA5P, C13orf42, NACA4P, PTMAP2, CCER1, RP11-296E7.1, RP11-402J6.3

Transcription factor: ZNF479 (zinc finger protein 479)
